microRNA set: GO0003323 type b pancreatic cell development
Species: Homo sapiens
Database: miEAA, miRWalk GO mature

microRNAs (48):
- hsa-let-7a-5p
- hsa-let-7b
- hsa-let-7b-5p
- hsa-miR-103a-3p
- hsa-miR-107
- hsa-miR-10a-5p
- hsa-miR-124-3p
- hsa-miR-125a-5p
- hsa-miR-125b-5p
- hsa-miR-128-3p
- hsa-miR-129-5p
- hsa-miR-1303
- hsa-miR-137-3p
- hsa-miR-155-5p
- hsa-miR-16-5p
- hsa-miR-17-5p
- hsa-miR-185-5p
- hsa-miR-186-5p
- hsa-miR-191-5p
- hsa-miR-193b-3p
- hsa-miR-195-5p
- hsa-miR-203a-3p
- hsa-miR-21-5p
- hsa-miR-218-5p
- hsa-miR-22-3p
- hsa-miR-24-3p
- hsa-miR-26a-5p
- hsa-miR-26b-5p
- hsa-miR-29a-3p
- hsa-miR-29b-3p
- hsa-miR-29c-3p
- hsa-miR-30a-3p
- hsa-miR-30a-5p
- hsa-miR-324-5p
- hsa-miR-326
- hsa-miR-331-3p
- hsa-miR-338-3p
- hsa-miR-34a-5p
- hsa-miR-34b-3p
- hsa-miR-34b-5p
- hsa-miR-423-5p
- hsa-miR-424-5p
- hsa-miR-449a
- hsa-miR-449b-5p
- hsa-miR-615-3p
- hsa-miR-744-5p
- hsa-miR-9-5p
- hsa-miR-92a-3p
